altered DNA modification pathway
Homo sapiens, Rat Genome Database Pathway Ontology annotations

A DNA modification pathway that deviates from what its normal course should be. Mutations in the writer, reader or eraser categories of DNA modification have been implicated in several developmental abnormalities and human malignancies.

Identifier: PW:0001410
Parent terms: is a DNA modification pathway; is a altered chromatin modification pathway
Evidence codes: IMP mutant phenotype

Genes annotated directly (1):
- MBD4 (methyl-CpG binding domain 4, DNA glycosylase): IMP PMID:24004570
